Transcription factor: Usf1 (upstream transcription factor 1)
Species: Rattus norvegicus
Database: TFLink, small- and large-scale evidence

Targets (2):
- Rho (rhodopsin)
- Hmox1 (heme oxygenase 1)
